Organism: Homo sapiens
Source: Enrichr library DisGeNET
Set type: genes associated with a disease
Resource: https://www.disgenet.org

Genes (10):
- CEP290 (centrosomal protein 290)
- COQ8A (coenzyme Q8A)
- KDM6A (lysine demethylase 6A)
- PEX13 (peroxisomal biogenesis factor 13)
- PEX14 (peroxisomal biogenesis factor 14)
- PEX19 (peroxisomal biogenesis factor 19)
- PIGA (phosphatidylinositol glycan anchor biosynthesis class A)
- SOX5 (SRY-box transcription factor 5)
- TH (tyrosine hydroxylase)
- VPS11 (VPS11 core subunit of CORVET and HOPS complexes)

Set: Central hypotonia
